Organism: Homo sapiens
Source: Enrichr library Rare Diseases AutoRIF ARCHS4 Predictions
Set type: genes associated with a disease
Resource: https://amp.pharm.mssm.edu/geneshot/

Genes (200):
ABCC1, ABCD1, ACSL1, ADORA2A, AMPD3, ANXA11, ANXA6, AP5B1, APH1A, ARAP1, ARHGAP31, ARHGEF11, ARHGEF2, BCL3, C1QA, C1QC, C1R, C1S, CAPZB, CCR1, CCR5, CD14, CD274, CD4, CD40,
CD68, CEBPB, CHMP4B, CHPF2, CLCN7, CREG1, CSF1R, CTDSP1, CTSA, CTSB, CTSD, CTSZ, DHX58, DNM2, DRAM1, EFHD2, EHBP1L1, EHD1, EHD4, ELF4, ELL, EMILIN2, EML3, ENG, FBRS,
FCGRT, FLII, FOSL2, FURIN, GAA, GAK, GBP2, GNAI2, GNS, GPR84, GRAMD1A, GRINA, GRN, H6PD, HCK, HELZ2, HLA-A, ICAM1, IER3, IFI30, IFNGR2, IL10RA, IL13RA1, IL4R, INF2,
ISY1-RAB43, KHNYN, KLF13, LAMP1, LAP3, LAPTM5, LASP1, LGALS9, LILRB2, LILRB4, LITAF, LRP1, LRP10, MAN2B1, MAPKAPK2, METRNL, MGAT1, MINK1, MMP14, MMP19, MOB3C, MOGS, MSC, MSN, MVP,
MYH9, MYO9B, NAGLU, NFKB1, NFKB2, NINJ1, NUCB1, OGFR, OSCAR, PARP10, PARP12, PFKFB3, PICALM, PIK3R5, PILRA, PIM3, PLAUR, PLEKHM2, PLEKHO1, PLEKHO2, PLXND1, PML, PNPLA6, PPARD, PPP1R12C,
PPP1R18, PPP1R9B, PRKCD, PSAP, PTPN1, PXDC1, RAB35, RAB5C, RAB7B, RAPGEF1, RELB, RHOG, RIPK1, RNF19B, RNH1, RXRA, SBNO2, SDF4, SECTM1, SEPTIN9, SIGLEC1, SIGLEC9, SIRPA, SLC15A3, SLC38A10,
SNX9, SOCS3, SPHK1, SPI1, SPSB1, SQOR, SRC, STAB1, STAT6, STK40, STX11, SUN2, TAOK2, TAP1, TBC1D2B, TCIRG1, TEP1, TFE3, TGFB1, TGFBR2, TGOLN2, TICAM1, TIMP2, TLN1, TLR2,
TMBIM1, TMEM127, TNFAIP2, TNFRSF14, TNFRSF1A, TNFRSF1B, TNIP1, TNS3, TOM1, TPCN1, TPP1, TRAF1, TRIM25, TRIP10, TSPAN4, TYMP, UNC93B1, UPF1, VASP, WDR1, WDR81, ZC3H12A, ZDHHC5, ZNFX1, ZYX

Gene set: Localized scleroderma
